Organism: Homo sapiens
Source: Enrichr library Rare Diseases AutoRIF ARCHS4 Predictions
Set type: genes associated with a disease
Resource: https://amp.pharm.mssm.edu/geneshot/

Genes (200):
EIF4G1, CHPF, ABCD1, KDM5C, NAGLU, TRIP10, FAM120A, CARM1, SNX9, PACSIN2, SLC9A1, INPPL1, TRAF7, AKT1, SCRIB, PGAP6, SEC61A1, DNM2, ITGB5, ATXN2L, LRP10, TBC1D9B, GRINA, BLTP2, MYH9,
TGOLN2, HNRNPL, PIEZO1, STRN4, FOSL2, ECE1, LASP1, RAD23B, CD151, SURF4, KHSRP, CTNNA1, UPF1, APH1A, CANT1, UBE2Z, GCN1, SNX33, MLEC, AKT1S1, SCAF1, SBNO2, NFE2L1, CCAR2, OGFR,
SEPTIN9, U2AF2, SLC12A4, YKT6, FLNA, NACC1, APLP2, LAMP1, MAFK, GALNT2, TNS3, PRRC2A, MINK1, HNRNPUL1, PCNX3, KIAA2013, LAMB2, ZC3H7B, ATXN7L3, CAPN1, GANAB, PKM, RUSF1, GPR107, COL18A1,
BAG6, P4HB, CIC, CAPNS1, INF2, CLUH, TPM4, GAA, TM9SF4, FLII, NECTIN2, SLC38A10, MOGS, BCAR1, TRIM25, TMEM214, ACTN1, KLF16, PTPN23, INTS1, EPS8L2, SUPT6H, BCL9L, KHNYN, CENPB,
CLPTM1, CALR, NCOR2, EIF3B, CDC42EP1, SLC39A7, TFE3, ABL1, RAB35, PHRF1, GIPC1, TRIM28, SYMPK, PLOD3, PLCB3, MGAT1, MYO1C, SQSTM1, PLXNB2, SLC4A2, SLC16A3, EPAS1, SPSB1, DLST, HYOU1,
ACIN1, REXO1, ANAPC2, AP3D1, MGAT4B, CHMP4B, NOP9, HDLBP, SDF4, ERGIC1, NPLOC4, NOMO2, ZDHHC5, TMBIM1, NUCB1, PPARD, SEC16A, TPD52L2, ABCC1, COPG1, ATP1A1, SZRD1, CDC42BPB, GATAD2A, PLOD1,
ERF, GAK, SRC, PTPA, CHPF2, TMEM63B, TJP2, WDR1, RRBP1, ARHGEF11, TAOK2, PLEKHM2, RAB5C, CLCN7, PRKCSH, DVL3, FBXL19, SHC1, MAPKAPK2, FBRS, TTYH3, NELFB, VAV2, PTBP1, LRRC59,
SMG5, EPHB4, TMEM259, GNB2, CTNND1, ANKRD52, LMNA, CEP170B, CNOT12, ISY1-RAB43, PXDC1, PNPLA6, NOMO1, SLC39A14, NIBAN2, ACTN4, MMP14, ATRN, NDST1, ARFGAP1, DAG1, TMEM127, FURIN, CERS2, LRP5

Gene list: Trophoblastic tumor placental site
